Organism: Homo sapiens
Source: Enrichr library GO Cellular Component 2026
Set type: genes annotated to a Gene Ontology cellular component
Resource: http://www.geneontology.org/

Genes (40):
MFAP1, FBLN1, LOX, THSD4, LOXL4, LOXL2, EFEMP1, LTBP4, LTBP2, HSPG2, ADAMTSL5, FBN2, FBLN2, EMILIN2, COL6A2, EMILIN1, BGN, LTBP3, VCAN, VTN, DCN, ADAMTSL3, MFAP5, COL16A1, LTBP1,
COL8A2, ELN, LOXL1, MFAP4, FBLN5, EFEMP2, COL18A1, FBN1, COL6A1, LOXL3, MFAP2, TGFBI, COL8A1, ADAMTSL4, COL6A3

Gene list: Elastic Fiber (GO:0071953)
